Organism: Caenorhabditis elegans
Source: WormEnrichr library GO Biological Process AutoRIF
Set type: genes linked to the term through PubMed papers that mention both

Genes (28):
- avr-14 (Ig-like domain-containing protein;Neurotransmitter-gated ion-channel ligand-binding domain-containing protein)
- ced-13 (uncharacterized protein)
- chk-2 (Serine/threonine-protein kinase chk-2)
- clk-2 (Telomere length regulation protein clk-2)
- daf-16 (Forkhead box protein O)
- daf-18 (Phosphatidylinositol 3,4,5-trisphosphate 3-phosphatase and dual-specificity protein phosphatase daf-18)
- egl-1 (Programmed cell death activator egl-1)
- gcn-2 (Eukaryotic translation initiation factor 2-alpha kinase gcn-2)
- got-2.1 (Aspartate aminotransferase)
- gsr-1 (Glutathione reductase, mitochondrial)
- gst-1 (Glutathione S-transferase P)
- gst-10 (Glutathione S-transferase P 10;glutathione transferase)
- hif-1 (Hypoxia-inducible factor 1;PAS domain-containing protein)
- hsf-1 (Heat shock transcription factor hsf-1)
- hsp-16.2 (Heat shock protein hsp-16.2;SHSP domain-containing protein)
- mev-1 (Succinate dehydrogenase cytochrome b560 subunit, mitochondrial)
- ndx-1 (Putative nudix hydrolase 1)
- ndx-2 (Putative nudix hydrolase 2)
- ndx-4 (Bis(5'-nucleosyl)-tetraphosphatase)
- oxi-1 (Ubiquitin-protein ligase E3B)
- pek-1 (Eukaryotic translation initiation factor 2-alpha kinase pek-1)
- pyr-1 (Glutamine-dependent carbamoyl-phosphate synthase)
- sir-2.1 (NAD-dependent protein deacetylase sir-2.1)
- skn-1 (BZIP domain-containing protein;Protein skinhead-1)
- sod-3 (Superoxide dismutase)
- sqrd-1 (FAD/NAD(P)-binding domain-containing protein;Pyr_redox_2 domain-containing protein;Sulfide:quinone oxidoreductase, mitochondrial)
- trxr-1 (Thioredoxin reductase 1;thioredoxin-disulfide reductase)
- xpa-1 (XPA C-terminal domain-containing protein)

Gene set: quinone biosynthetic process (GO:1901663)
